# RRM1

Organism: Homo sapiens
Source: Harmonizome dataset Pathway Commons Protein-Protein Interactions
Set type: interacting protein
Association: protein-protein associations from low-throughput or high-throughput protein-protein interaction data
Measurement: association by data aggregation

ribonucleotide reductase M1. This gene encodes one of two non-identical subunits that constitute ribonucleoside-diphosphate reductase, an enzyme essential for the production of deoxyribonucleotides prior to DNA synthesis in S phase of dividing cells. It is one of several genes located in the imprinted gene domain of 11p15.5, an important tumor-suppressor gene region. Alterations in this region have been associated with the Beckwith-Wiedemann syndrome, Wilms tumor, rhabdomyosarcoma, adrenocrotical carcinoma, and lung, ovarian, and breast cancer. This gene may play a role in malignancies and disease that involve this region. [provided by RefSeq, Jul 2008] (NCBI Entrez Gene Database, 6240)

Genes (673):
LRP1B, MARS1, PREX2, TUBB4A, DPYSL2, KPNB1, FDFT1, PFKL, ATP2A1, GABRR1, FASTKD1, RPLP0, SEC63, TUBB1, SMTN, MRPL14, ZWILCH, RPP30, WDFY3, DNAJB11, VARS1, CARD9, CSTF3, CFAP91, GSK3B,
USP36, COLGALT1, RPS27L, MAP3K1, HSP90AB4P, RBBP4, PRKACB, SUMO2, ATP6V1A, OPHN1, CNTN5, ALAD, AHNAK, LRPPRC, DCTN2, PABPC4, CPSF6, EFTUD2, OBSCN, RIF1, QARS, HSPA9, MCM4, PRKAR1B, ATP5PO,
LCN12, CNOT10, AIFM2, CUL4A, MTRF1, TECR, IPO7, PAICS, MCTP2, TPP1, TRABD2A, MUC3A, ATP2A3, SYNE1, GNAT3, DDOST, GRK3, POLR3A, CTPS1, LANCL1, DENND6B, MAST4, MCC, PLA2G4A, ACTN2,
ACTN4, IKBKB, JUN, KLF10, LBX2, NPR1, RPS2, KIF5C, CYRIB, SLC25A13, AGPAT1, CAP1, PLOD2, RPS6KA1, MTA2, MFHAS1, HSD17B4, FAR1, PSMC1, CNOT3, SUCLG1, SCCPDH, POP4, PFKP, HSP90B1,
AP3B1, SHANK2, SLC7A5, FKBP8, NEK9, GNAO1, MAGEB10, ACOT8, IL1B, ARHGEF2, EEF2, SLC25A24, TMPRSS11A, USP10, CORO7, IDH2, PDCD6IP, DDX24, H2BC14, CYRIA, BAG6, ELMO2, AFG3L2, PLIN3, ATP6V1B2,
TDG, GMPS, ATP2B1, GRK2, ALDH18A1, RPS16, NCSTN, DDB1, CYP2U1, RAG1, HOXB5, EIF4A1, DNASE2, ACTG2, INSM1, NUCLEOLIN, XYLT1, CYFIP2, EIF4G3, GNAS, TRIP13, IDH1, XPOT, MED12L, EEF1G,
COPA, CCT3, PPIB, COPS5, SNRPD2, USP15, SDHA, ATP6V1D, POLG, RNF2, PRKDC, HNRNPM, M6PR, LARS1, PSMA3, KLC1, ALDH2, ARFGAP1, CCNF, LRRC8C, VDAC2, ARID5B, TPH1, PTBP1, FZR1,
MCM6, PPP1CB, PSMD13, UBA1, HSPD1, UBE3C, PGD, AHCY, NOMO2, TRRAP, ARHGEF7, XPO7, PSMC5, SCAMP3, DNAJA1, CARS1, COPG2, RBFA, CAT, RBM39, ELFN1, CHAF1B, HNRNPC, SNRPF, UBA52,
ACTN3, HEATR3, SLC25A12, MYH9, BUB1, RIMS2, RUNX2, HNRNPR, H2AC4, PRR4, EXOC5, SETX, PSMD11, LPCAT1, PDHB, UBC, COPB2, CSDE1, IPO9, RPL26L1, ARG1, IKBIP, SUCLG2, PLEKHH1, PALD1,
DYNC1LI2, TNS2, PDHA1, MYO1D, MYO18A, ATAD1, CSMD2, TNPO2, PPP1CC, MATN4, MAX, IL16, SACS, ZNF740, CTPS2, RRM2B, AJAP1, CROCC, PRG4, BPTF, UBTF, GNA13, PLOD1, HAT1, GEMIN5,
HSPB1, PPA2, SEC23B, PSMD12, MAGI1, OTUD4, OTULINL, EIF4G1, CENPV, ATP4A, ILKAP, FAF2, CPT1A, ATP2A2, PHF20, TXN, OPLAH, BRWD1, FANCM, C4A, GLRX, CCT5, CLEC11A, AIMP1, SLC1A5,
IPO8, CTR9, KTN1, ATAD3A, DDX47, RUNX1, EP400, ZNF541, FOSL2, LPCAT2, SGO2, ATP5F1C, SCYL1, CNOT4, CSF1, MAPK1, RARS1, FRMD6, GNAL, COPE, GFPT2, DUSP15, SYNCRIP, AGK, H2AZ1,
ZBTB18, CYFIP1, RPRD2, PRR11, MYO1F, RPS6KA3, OLA1, PSMD3, DARS1, TNIK, PTK2B, NDUFV1, BRD10, EIF3H, QPCTL, ATP6V1H, PRKAG1, DNAJB12, CUL4B, SH3BP1, ATP2B4, FTSJ1, ITGB2, ABCB1, MCM2,
KIF20B, SUN2, ANLN, GARS1, CDK2, GALK1, PLS1, TIMM50, TNR, LRIF1, ABCD1, CLGN, COPB1, HSP90AA1, USP48, HIRA, EIF6, SCFD2, PRMT1, CCM2L, CTBP1, POLD1, KIF5A, CDC37, FZD10,
SNX19, HSP90AB2P, ERLIN1, SHE, ACACB, EEF1D, BABAM2, SPATA31H1, TUBB3, AGPAT5, ST6GALNAC6, DNM2, GNAI2, SLC3A2, ZZEF1, PITX2, NSF, KIAA0319, CAVIN3, KCTD12, MYC, PRMT5, FAM117B, HLA-B, DLST,
ARID4B, ADAMTS20, PSMC4, NDUFS1, CDC42EP1, H3-3A, CLTC, SERPINB8, SFXN3, PHGDH, RFX7, NFIL3, PPP1CA, RPS6KA2, SMYD4, KMT2A, DNM3, ACTC1, ACTG1, DENND3, MAP3K5, HADHB, IMPDH2, KCNG3, ACLY,
IMMT, PPP2CB, CAMK2D, GART, GTF3C4, TMEM131L, CEP170, PSMD14, PADI2, KALRN, LMAN2, CDK5RAP2, MOGS, NCOR1, RNH1, ZMPSTE24, PPT1, PRKCD, AARS1, VPS35, ADNP, ATP5F1B, APEH, ETV3, PSMD1,
ATL3, TUBAL3, ATG5, NRDC, CAPN2, TNPO1, TRAK1, PPP2R3B, ZNF106, DNM1L, MUC5AC, LIMS1, RAD50, MSH2, YAF2, SF3A1, CNOT11, FASN, PRRC2A, RALGAPA1, ETV6, ATXN10, LUZP1, DDX51, RBFOX2,
FN1, HARS1, TMPO, PSMC6, MAP7D1, SERPINH1, UQCRC2, ACACA, IKBKE, DOCK8, EPC1, ATP1A2, IGF2BP2, DPM1, CCT8, MYO1E, DIP2B, SURF4, XPO1, TRAP1, XRCC4, SART3, PML, CKAP4, UQCRFS1,
VCP, WIPF1, BAHCC1, LOX, ATG7, IARS1, STXBP2, ALPK3, HOXA10, DYNLRB1, H1-1, EHHADH, MCF2L2, SUCLA2, ATP1A4, FLNA, NPC1L1, EIF3D, HNRNPH1, ZNF586, HSP90AA4P, MRTFA, TUBB6, TARS1, TRIM28,
FRMPD4, GNAI3, NCAPG, MRGBP, GPR158, SMARCB1, BUB3, CYBA, PPIP5K2, PLAA, PABPC3, ZFHX3, GFPT1, COPG1, NCOR2, PSMD6, PSMC3, SIPA1L3, SLC25A10, ZNF354B, CAND1, EXOSC1, CDV3, PPP2R2A, PDS5B,
RRP1B, TRPM1, AP1B1, DHX9, RAB11FIP5, CEP55, HNF4A, ATAD3C, CFL1, SQOR, HSP90AA2P, CLSTN1, SBNO2, DHX58, NOMO1, TUFM, KANK2, NUP98, SDF4, ATM, CAPZA1, PSMD7, BZW2, ITGAL, HSP90AB1,
PRKAB1, LCP1, RNPEP, FERMT3, ESYT1, SH3RF1, ERBIN, CDC26, TEX2, MIDEAS, KAT5, ARHGAP4, CHI3L1, ABCA1, TNFRSF18, PCBP2, NCKAP1L, ESYT2, CALCOCO2, DNAH8, PLS3, NAV3, PFDN2, BMI1, HADHA,
SGSH, TUBA4A, LGALS7B, ZBTB40, SAMD9L, BICRA, CBFB, TUBB8, YWHAG, NAIP, PABPC1, HK1, UBA7, DNAJA2, ABRA, CCT7, CANX, RBM10, XKRX, GNA12, EIF4A2, HNRNPD, ACTN1, PRKACA, PDHA2,
ZC3H18, PKM, DYNC1LI1, MIB1, SMARCA5, OGDH, NPTX2, DIRAS2, CALD1, RRM2, LGALS1, ABCA9, SRPRA, WDR77, NONO, MAP1A, WASHC5, PDIA6, XPO4, STAT3, KIF12, OGDHL, TMEM177, ALDH1L2, ATP1A3,
PHF6, AHNAK2, FBXO6, TAF2, DNAJC9, KIF5B, SEC11C, DACT1, ATP2B2, IPO5, ZNF703, DNM1, HCFC2, DHCR24, ATP2B3, PSMD2, TBL2, KHSRP, EIF3F, TENM2, RPS21, NIBAN1, CPSF2, ATP1A1, ERP44,
ERGIC3, XRCC5, CCT6A, DYNC1I2, SMC6, CCT2, CACNA1G, ERLIN2, EIF3B, DHCR7, DHX15, XRCC6, CSE1L, ZC3H7B, KARS1, AP4B1, PDLIM4, ADK, PCBP1, FOXC2, MAP3K7, AP2B1, IKBKG

Link: http://www.ncbi.nlm.nih.gov/gene/6240
